Organism: Homo sapiens
Source: Enrichr library DisGeNET
Set type: genes associated with a disease
Resource: https://www.disgenet.org

Genes (12):
- ALG9 (ALG9 alpha-1,2-mannosyltransferase)
- SLC12A5 (solute carrier family 12 member 5)
- UPB1 (beta-ureidopropionase 1)
- PEX7 (peroxisomal biogenesis factor 7)
- SLC16A2 (solute carrier family 16 member 2)
- D2HGDH (D-2-hydroxyglutarate dehydrogenase)
- ACY1 (aminoacylase 1)
- MMUT (methylmalonyl-CoA mutase)
- TXN2 (thioredoxin 2)
- SMG9 (SMG9 nonsense mediated mRNA decay factor)
- ITPA (inosine triphosphatase)
- BMP4 (bone morphogenetic protein 4)

Gene set: Delayed CNS myelination
